microRNA set: HSPA1L
Species: Homo sapiens
Database: miEAA, miRTarBase mature

microRNAs (3):
- hsa-miR-193b-3p
- hsa-miR-26b-5p
- hsa-miR-335-5p
